Organism: Saccharomyces cerevisiae S288C
Source: Gene Ontology annotations
Aspect: biological process
Evidence codes: IDA direct assay; IEA electronic annotation; ISS sequence or structural similarity

Genes annotated directly (3):
- SEC53 (phosphomannomutase SEC53): involved in, IDA PMID:3288631
- DPM1 (dolichyl-phosphate beta-D-mannosyltransferase): involved in, ISS
- DPM2 (dolichol phosphate-mannose biosynthesis regulatory proteins DPM2): involved in, IEA; ISS PMID:33255655

GO term: dolichol phosphate mannose biosynthetic process
The chemical reactions and pathways resulting in the formation of dolichol phosphate mannose.
Identifier: GO:0180047
Synonyms: Dol-P-Man biosynthesis; dolichol phosphate mannose biosynthesis; dolichol-P-mannose biosynthesis
Parent terms: is a phospholipid biosynthetic process; is a glycolipid biosynthetic process; is a terpenoid biosynthetic process
